Gene set: copper ion transmembrane transporter activity
Species: Homo sapiens
Database: Harmonizome dataset GO Molecular Function Annotations
Description: Catalysis of the transfer of copper (Cu) ions from one side of a membrane to the other. (Gene Ontology, GO_0005375)
Link: http://amigo.geneontology.org/amigo/term/GO:0005375
Set type: molecular function
Association: gene-molecular function associations from curated gene annotations
Measurement: association by literature curation

Genes (7):
CCS, SLC31A2, SLC31A1, SLC11A2, ATP7B, ATOX1, ATP7A
